regulation of transmembrane transporter activity (GO:0022898)
Mus musculus, miEAA, GO Annotations indirect mature

microRNAs (34):
mmu-miR-1187, mmu-miR-15a-5p, mmu-miR-16-5p, mmu-miR-181a-5p, mmu-miR-1904, mmu-miR-195a-5p, mmu-miR-19b-3p, mmu-miR-1a-3p, mmu-miR-204-5p, mmu-miR-206-3p, mmu-miR-210-3p, mmu-miR-21a-3p, mmu-miR-222-3p, mmu-miR-3098-3p, mmu-miR-3105-3p, mmu-miR-324-3p, mmu-miR-340-5p, mmu-miR-34a-5p, mmu-miR-425-5p, mmu-miR-429-3p, mmu-miR-449a-5p, mmu-miR-466a-5p, mmu-miR-466d-5p, mmu-miR-466e-5p, mmu-miR-466i-5p,
mmu-miR-466k, mmu-miR-466l-5p, mmu-miR-466p-5p, mmu-miR-497a-5p, mmu-miR-503-5p, mmu-miR-7a-1-3p, mmu-miR-7a-2-3p, mmu-miR-7b-5p, mmu-miR-96-3p
